Disease: Primary Insomnia
Species: Homo sapiens
Database: DisGeNET, all sources
UMLS: C0033139
Class: Disease or Syndrome

Score 0.3 or more (4):
ADORA2A GABRB3 LMX1B MEIS1

Score below 0.1, mostly text-mined (3):
HCRT, PSMD9, TPH2
